Organism: Homo sapiens
Source: DisGeNET, all sources
Class: Finding

Score 0.1 to 0.3 (12):
DDB2, ERCC2, ERCC3, ERCC4, ERCC5, ERCC6, GTF2E2, XPA, XPC, RNF113A, MPLKIP, GTF2H5

Disease: Defective DNA repair after ultraviolet radiation damage
UMLS: C1968564
